Gene list: abnormal spleen marginal zone morphology
Species: Mus musculus (genes given as human orthologs)
Database: Harmonizome dataset MPO Gene-Phenotype Associations
Description: any structural anomaly of the zone between the red and white pulp of the spleen containing numerous macrophages and lymphocytes, and a rich plexus of sinusoids supplied by white pulp arterioles carrying blood-borne antigens (Mammalian Phenotype Ontology, MP_0002362)
Link: http://www.informatics.jax.org/searches/Phat.cgi?id=MP:0002362
Set type: phenotype
Association: gene-phenotype associations from phenotyping studies of knockout mice
Measurement: association by various assays depending on phenotype

Genes (96):
SIAE, ARID3A, LTBR, PTPN2, TP53, BLNK, CD72, TNFRSF13C, HAX1, B3GNT5, LYN, WAS, MYBL1, MALT1, BCL3, NFKB2, TRAF3IP2, NFKBIB, PIK3CD, MAP3K14, NEDD9, PRKCD, MARCO, NOTCH2, ST6GAL1,
APOE, CDH17, ACKR3, SFN, RELA, NFKB1, FZD9, PNP, BCL10, DOCK8, DOCK2, FAS, BIRC3, TNFSF11, SIGLEC1, SH3BP2, LAIR1, ZEB1, CXCL13, TNFSF13B, CD79A, PTPRJ, EPS15, TNF, MFNG,
FCMR, CR2, AIRE, MTOR, IGHM, GIT2, DTX1, TLR7, BACH2, PCSK1, BCL2L11, GAPT, PARP14, IL2RB, LTB, RGS1, DLK1, SYK, TNFRSF13B, IRF8, NKX2-3, CYLD, PRKCZ, TREX1, MAML1,
FOXP3, FEN1, RRAS2, STK4, NFKBID, IKZF3, SH2D3C, TLR8, FLI1, CD79B, SPPL2A, CD22, SASH3, ARHGEF1, HLA-DQB1, CDKN2B, UNC93B1, NPY1R, NFKBIA, SHARPIN, LTA
